Relations of Homo sapiens CCDC66 in curated interaction databases, through Pathway Commons

CCDC66 interacts with AGBL4 (BioGRID) [PMID 36674791]; ANKRD36B (BioGRID) [PMID 33961781]; APEX1 (BioGRID) [PMID 28986522]; CANX (BioGRID) [PMID 35271311]; CCDC14 (BioGRID) [PMID 34079125]; CEP104 (IntAct/BioGRID) [PMID 26638075]; CEP120 (IntAct/BioGRID) [PMID 26638075]; CEP128 (IntAct/BioGRID) [PMID 26638075]; CEP135 (IntAct/BioGRID) [PMID 26638075, 34079125]; CEP162 (IntAct/BioGRID) [PMID 26638075]; CEP63 (IntAct/BioGRID) [PMID 26638075]; CEP89 (IntAct/BioGRID) [PMID 26638075]; CFTR (IntAct) [PMID 35156780]; DYNLL2 (BioGRID) [PMID 35271311]; LCA5 (IntAct/BioGRID) [PMID 26638075]; MAPRE3 (BioGRID) [PMID 34079125]; MED4 (IntAct/BioGRID) [PMID 25281560]; MIB1 (BioGRID) [PMID 31462741]; MOV10 (BioGRID) [PMID 29395067]; NDC80 (BioGRID) [PMID 34079125]; NIN (BioGRID) [PMID 28718761]; NINL (IntAct/BioGRID) [PMID 26638075]; ODF2 (IntAct/BioGRID) [PMID 26638075]; PCM1 (IntAct/BioGRID) [PMID 26638075, 34079125]; POC1A (IntAct/BioGRID) [PMID 26638075].
CCDC66 interacts with RET (BioGRID) [PMID 26638075, 34079125]; SPICE1 (IntAct/BioGRID) [PMID 26638075]; SYNE3 (BioGRID) [PMID 34079125]; UCHL1 (BioGRID) [PMID 32120844].